GO term: memory
Species: Rattus norvegicus
Database: Gene Ontology annotations
Description: The activities involved in the mental information processing system that receives (registers), modifies, stores, and retrieves informational stimuli. The main stages involved in the formation and retrieval of memory are encoding (processing of received information by acquisition), storage (building a permanent record of received information as a result of consolidation) and retrieval (calling back the stored information and use it in a suitable way to execute a given task).
Identifier: GO:0007613
Parent terms: is a learning or memory
Child terms with annotated genes: short-term memory (18); long-term memory (49); medium-term memory (2)
Aspect: biological process
Evidence codes: IBA biological aspect of ancestor; IDA direct assay; IEA electronic annotation; IEP expression pattern; IGI genetic interaction; IMP mutant phenotype; ISO sequence orthology; ISS sequence or structural similarity

Genes annotated directly (66):
- Abcc8 (ATP binding cassette subfamily C member 8): involved in, IMP PMID:24114458
- Adrb1 (adrenoceptor beta 1): involved in, IMP PMID:17961922
- Ager (advanced glycosylation end product-specific receptor): involved in, IEP PMID:23078219
- Bloc1s6 (biogenesis of lysosomal organelles complex 1 subunit 6): involved in, IEA
- Cacna1d (calcium voltage-gated channel subunit alpha1 D): involved in, IEP PMID:12591156
- Casp1 (caspase 1): involved in, IMP PMID:16197515
- Cck (cholecystokinin): involved in, IMP PMID:12450740
- Cebpb (CCAAT/enhancer binding protein beta): involved in, IEP PMID:17512093
- Chat (choline O-acetyltransferase): involved in, IMP PMID:16854393
- Chrna7 (cholinergic receptor nicotinic alpha 7 subunit): acts upstream of or within, ISO | involved in, IDA PMID:17898229; IEA
- Chrnb2 (cholinergic receptor nicotinic beta 2 subunit): acts upstream of or within, ISO | involved in, ISO
- Cnr1 (cannabinoid receptor 1): involved in, IDA PMID:19666083
- Creb1 (cAMP responsive element binding protein 1): acts upstream of or within, ISO | involved in, IMP PMID:16687181; IMP PMID:31092551
- Crh (corticotropin releasing hormone): involved in, IDA PMID:30937355
- Crhbp (corticotropin releasing hormone binding protein): involved in, IMP PMID:11338197
- Crhr1 (corticotropin releasing hormone receptor 1): involved in, IMP PMID:15932935
- Cx3cr1 (C-X3-C motif chemokine receptor 1): involved in, IMP PMID:23855980
- Cyp7b1 (cytochrome P450 family 7 subfamily B member 1): involved in, IDA PMID:17065445
- Drd1 (dopamine receptor D1): acts upstream of or within, ISO | involved in, ISS; ISO
- Dtnbp1 (dystrobrevin binding protein 1): acts upstream of or within, ISO | involved in, ISO
- Ep300 (EP300 lysine acetyltransferase): involved in, IEP PMID:20811339
- Fen1 (flap structure-specific endonuclease 1): involved in, IMP PMID:19420241
- Fgf13 (fibroblast growth factor 13): involved in, ISS; IEA; ISO
- Ghsr (growth hormone secretagogue receptor): involved in, ISS; IEA; ISO
- Glp1r (glucagon-like peptide 1 receptor): involved in, IDA PMID:12925848
- Grin2a (glutamate ionotropic receptor NMDA type subunit 2A): acts upstream of or within, ISO | involved in, IDA PMID:16157280; IEA
- Grin2b (glutamate ionotropic receptor NMDA type subunit 2B): acts upstream of or within, ISO | involved in, IDA PMID:16157280; IEA
- Hmgb1 (high mobility group box 1): involved in, IEP PMID:23078219
- Homer1 (homer scaffold protein 1): involved in, IMP PMID:15691715
- Hrh3 (histamine receptor H3): involved in, IMP PMID:15695163
- Htr2a (5-hydroxytryptamine receptor 2A): involved in, IMP PMID:16149040
- Htr7 (5-hydroxytryptamine receptor 7): involved in, IMP PMID:18308404
- Igf1 (insulin-like growth factor 1): involved in, IMP PMID:16650607
- Igf2 (insulin-like growth factor 2): involved in, IMP PMID:21270887
- Il1b (interleukin 1 beta): involved in, IMP PMID:15050649
- Il1rn (interleukin 1 receptor antagonist): involved in, IMP PMID:15050649
- Kat2b (lysine acetyltransferase 2B): involved in, IEP PMID:20811339
- Kcnk10 (potassium two pore domain channel subfamily K member 10): involved in, IEP PMID:14730890
- Kcnk2 (potassium two pore domain channel subfamily K member 2): involved in, IEP PMID:14730890
- Kcnk4 (potassium two pore domain channel subfamily K member 4): involved in, IEP PMID:14730890
- Lmx1a (LIM homeobox transcription factor 1 alpha): acts upstream of, ISO | involved in, IEA
- Lmx1b (LIM homeobox transcription factor 1 beta): acts upstream of, ISO | involved in, IEA
- Mapt (microtubule-associated protein tau): involved in, IEP PMID:15698894; ISO
- Musk (muscle associated receptor tyrosine kinase): involved in, IMP PMID:16870737
- Nfix (nuclear factor I X): acts upstream of or within, ISO | involved in, ISO
- Ngf (nerve growth factor): involved in, IMP PMID:19129380
- Nog (noggin): involved in, IMP PMID:12740172
- Nqo2 (N-ribosyldihydronicotinamide:quinone dehydrogenase 2): involved in, IEP PMID:17512093
- Nrg1 (neuregulin 1): involved in, IMP PMID:23098760
- Oxt (oxytocin/neurophysin I prepropeptide): involved in, IEP PMID:18304743
- Oxtr (oxytocin receptor): involved in, IMP PMID:18304743
- Pde4d (phosphodiesterase 4D): involved in, IEP PMID:15302115; IMP PMID:21649644
- Pgrmc1 (progesterone receptor membrane component 1): involved in, IGI with ComplexPortal:CPX-1134 PMID:25390368
- Pla2g6 (phospholipase A2 group VI): involved in, IMP PMID:15830227
- Plcb1 (phospholipase C beta 1): involved in, IEP PMID:15159145; IBA; IEA; ISO
- Ppp1r1b (protein phosphatase 1, regulatory (inhibitor) subunit 1B): involved in, IMP PMID:16687181
- Psen1 (presenilin 1): acts upstream of or within, ISO | involved in, IEA; ISO
- Pten (phosphatase and tensin homolog): involved in, IMP PMID:15317872
- Ptgs1 (prostaglandin-endoperoxide synthase 1): involved in, IMP PMID:21701788; IEA
- Ptgs2 (prostaglandin-endoperoxide synthase 2): involved in, IMP PMID:18540883; IEA
- Reln (reelin): involved in, IEP PMID:17359920; IEA
- Slc6a1 (solute carrier family 6 member 1): acts upstream of, ISO
- Slc6a4 (solute carrier family 6 member 4): involved in, IMP PMID:20730799
- Slc8a3 (solute carrier family 8 member A3): involved in, ISS; IEA; ISO
- Trem2 (triggering receptor expressed on myeloid cells 2): acts upstream of positive effect, ISO
- Trpm7 (transient receptor potential cation channel, subfamily M, member 7): involved in, IMP PMID:19734892

Genes annotated directly: involved in, ISS; ISO (12):
Abca7, Adcy8, Atad1, Atxn1, Klk8, Plk2, Ptn, Scn2a, Shank2, Shank3, Slc8a2, Syt11

Genes annotated directly: acts upstream of or within, ISO (48):
- Idua (alpha-L-iduronidase)
- Itga5 (integrin subunit alpha 5)
- Rogdi (rogdi atypical leucine zipper)
- Hrh2 (histamine receptor H 2)
- Spg11 (SPG11 vesicle trafficking associated, spatacsin)
- Ntan1 (N-terminal asparagine amidase)
- Slc24a2 (solute carrier family 24 member 2)
- Rin1 (Ras and Rab interactor 1)
- Th (tyrosine hydroxylase)
- Kalrn (kalirin, RhoGEF kinase)
- Dbh (dopamine beta-hydroxylase)
- Grin1 (glutamate ionotropic receptor NMDA type subunit 1)
- Gip (gastric inhibitory polypeptide)
- Tmem43 (transmembrane protein 43)
- Slitrk4 (SLIT and NTRK-like family, member 4)
- Ulk4 (unc-51 like kinase 4)
- Paip2 (poly(A) binding protein interacting protein 2)
- B4galt2 (beta-1,4-galactosyltransferase 2)
- Pak5 (p21 (RAC1) activated kinase 5)
- S100b (S100 calcium binding protein B)
- Kctd16 (potassium channel tetramerization domain containing 16)
- Asic1 (acid sensing ion channel subunit 1)
- Gabrb3 (gamma-aminobutyric acid type A receptor subunit beta 3)
- Dipk1c (divergent protein kinase domain 1C)
- Hrh1 (histamine receptor H 1)
- Mecp2 (methyl CpG binding protein 2)
- Clptm1 (CLPTM1 regulator of GABA type A receptor forward trafficking)
- Atp1a3 (ATPase Na+/K+ transporting subunit alpha 3)
- Abcc1 (ATP binding cassette subfamily C member 1)
- Crtc1 (CREB regulated transcription coactivator 1)
- Itga3 (integrin subunit alpha 3)
- Comt (catechol-O-methyltransferase)
- Pak6 (p21 (RAC1) activated kinase 6)
- Psen2 (presenilin 2)
- Dorip1 (dopamine receptor interacting protein 1)
- Itga8 (integrin subunit alpha 8)
- Abcg2 (ATP binding cassette subfamily G member 2)
- Large1 (LARGE xylosyl- and glucuronyltransferase 1)
- Csmd1 (CUB and Sushi multiple domains 1)
- Ttc36 (tetratricopeptide repeat domain 36)
- Adgrf1 (adhesion G protein-coupled receptor F1)
- Vps13b (vacuolar protein sorting 13 homolog B)
- Dcaf11 (DDB1 and CUL4 associated factor 11)
- Grm7 (glutamate metabotropic receptor 7)
- Mme (membrane metallo-endopeptidase)
- Itpr3 (inositol 1,4,5-trisphosphate receptor, type 3)
- Sorcs3 (sortilin-related VPS10 domain containing receptor 3)
- Kcnq2 (potassium voltage-gated channel subfamily Q member 2)

Genes annotated directly: involved in, IEA; ISO (7):
Atxn1l, Eif4ebp2, Jph3, Neto1, Syt4, Tafa2, Ythdf1

Genes annotated directly: involved in, ISO (8):
Cic, Foxo6, Map1a, Shisa7, App, Lgmn, Slc1a1, Tuba1a

Further genes annotated to more specific terms (57):
Gria1 Pja2 Drd4 Camk4 Cux2 Mdk Brinp1 Crebbp Camk2n1 Ldlr Rps6kb1 Srf Npas4 Serpinf1 Ctns Shank1 Ccnd2 Mtor Drd2 Chd8 Chst10 Trpm4 Pcdh8 Lcn2 Rgs14
Arc Pdcd10 Ehmt2 Nfatc4 Ntf4 Lrrn4 Eif2ak4 Pde5a Rcan2 Ncam1 Prkcz Rcan1 Calb1 Tacr1 Apoe Ntrk2 Snap25 Cpeb3 Egr1 Adnp Tac1 Slc2a4 Btbd9 Glud1 Ptchd1
Acss2 Kat2a Slc17a7 Adcy1 Sgk1 Aph1b Fos
